hsa-miR-556-5p
Homo sapiens, DIANA-TarBase v9

Targets supported by HITS-CLIP (4):
DISP3, BAZ1B, VMP1, MLST8

Targets supported by PAR-CLIP (48):
- ATL1 (atlastin GTPase 1)
- ZNF146 (zinc finger protein 146)
- FICD (FIC domain protein adenylyltransferase)
- UGCG (UDP-glucose ceramide glucosyltransferase)
- YRDC (yrdC N6-threonylcarbamoyltransferase domain containing)
- AURKA (aurora kinase A)
- TAX1BP1 (Tax1 binding protein 1)
- L1CAM (L1 cell adhesion molecule)
- TMEM267 (transmembrane protein 267)
- RNF169 (ring finger protein 169)
- KLF11 (KLF transcription factor 11)
- BAP1 (BRCA1 associated deubiquitinase 1)
- ZNF569 (zinc finger protein 569)
- LUC7L3 (LUC7 like 3 pre-mRNA splicing factor)
- ATG9A (autophagy related 9A)
- RC3H2 (ring finger and CCCH-type domains 2)
- MECP2 (methyl-CpG binding protein 2)
- NIP7 (nucleolar pre-rRNA processing protein NIP7)
- MATR3 (matrin 3)
- KPNA2 (karyopherin subunit alpha 2)
- PSMD12 (proteasome 26S subunit, non-ATPase 12)
- NUP50 (nucleoporin 50)
- TPT1 (tumor protein, translationally-controlled 1)
- VCP (valosin containing protein)
- H2BC4 (H2B clustered histone 4)
- MRPL19 (mitochondrial ribosomal protein L19)
- ANXA7 (annexin A7)
- HASPIN (histone H3 associated protein kinase)
- LCOR (ligand dependent nuclear receptor corepressor)
- ZFX (zinc finger protein X-linked)
- AGO1 (argonaute RISC component 1)
- ATF5 (activating transcription factor 5)
- RNF41 (ring finger protein 41)
- DCLK3 (doublecortin like kinase 3)
- ZNF589 (zinc finger protein 589)
- LSM14A (LSM14A mRNA processing body assembly factor)
- H1-4 (H1.4 linker histone, cluster member)
- ZNF431 (zinc finger protein 431)
- SOCS4 (suppressor of cytokine signaling 4)
- HOXA9 (homeobox A9)
- ITGA11 (integrin subunit alpha 11)
- TCF3 (transcription factor 3)
- ZBTB21 (zinc finger and BTB domain containing 21)
- ZNF557 (zinc finger protein 557)
- SC5D (sterol-C5-desaturase)
- NR3C1 (nuclear receptor subfamily 3 group C member 1)
- FBXO28 (F-box protein 28)
- GPI (glucose-6-phosphate isomerase)
